# familial Behcet-like autoinflammatory syndrome 1

Organism: Rattus norvegicus
Source: Rat Genome Database disease ontology annotations
Evidence codes: ISO sequence orthology

A primary immunodeficiency disease that is characterized by characterized by ulceration of mucosal surfaces, particularly in the oral and genital areas and that has material basis in heterozygous mutation in the TNFAIP3 gene on chromosome 6q23.

Genes annotated directly (1):
- Tnfaip3 (TNF alpha induced protein 3): ISO from OMIM; ISO from ClinVar PMID:20483768

Identifier: DOID:0080944
Synonyms: A20 haploinsufficiency; AIFBL1; AISBL; TNFAIP3-RELATED CONDITION; TNFAIP3-RELATED DISORDERS
Parent terms: is a autosomal dominant disease; is a Familial Behcet-Like Autoinflammatory Syndrome
